Set: abnormal concentration of calcium in blood
Species: Homo sapiens
Database: Harmonizome dataset HPO Gene-Disease Associations
Link: http://compbio.charite.de/hpoweb/showterm?id=HP:0040077
Set type: phenotype
Association: gene-phenotype associations by mapping disease genes to disease phenotypes
Measurement: association by data aggregation

Genes (63):
- CAV1 (caveolin 1)
- STX16 (syntaxin 16)
- BAZ1B (bromodomain adjacent to zinc finger domain 1B)
- GCM2 (GCM transcription factor 2)
- PTH1R (parathyroid hormone 1 receptor)
- HIRA (histone cell cycle regulator)
- NOTCH3 (notch receptor 3)
- CLCN7 (Cl-/H+ antiporter 7)
- TRPM6 (transient receptor potential cation channel subfamily M member 6)
- RMRP (RNA component of mitochondrial RNA processing endoribonuclease)
- FAM111A (FAM111 trypsin like peptidase A)
- RET (ret proto-oncogene)
- TBCE (tubulin folding cofactor E)
- IFT122 (intraflagellar transport 122)
- GNAS-AS1 (GNAS antisense RNA 1)
- TNFSF11 (TNF superfamily member 11)
- CYP27B1 (cytochrome P450 family 27 subfamily B member 1)
- FAT4 (FAT atypical cadherin 4)
- CCBE1 (collagen and calcium binding EGF domains 1)
- VHL (von Hippel-Lindau tumor suppressor)
- GATA3 (GATA binding protein 3)
- CLIP2 (CAP-Gly domain containing linker protein 2)
- AP2S1 (adaptor related protein complex 2 subunit sigma 1)
- CDKN2C (cyclin dependent kinase inhibitor 2C)
- TBL2 (transducin beta like 2)
- CDC73 (cell division cycle 73)
- SEMA3E (semaphorin 3E)
- ALPL (alkaline phosphatase, biomineralization associated)
- SLC3A1 (solute carrier family 3 member 1)
- GNAS (GNAS complex locus)
- UFD1 (ubiquitin recognition factor in ER associated degradation 1)
- PDGFRB (platelet derived growth factor receptor beta)
- SLC4A1 (solute carrier family 4 member 1 (Diego blood group))
- RFC2 (replication factor C subunit 2)
- SDHB (succinate dehydrogenase complex iron sulfur subunit B)
- TBX1 (T-box transcription factor 1)
- GTF2IRD1 (GTF2I repeat domain containing 1)
- GP1BB (glycoprotein Ib platelet subunit beta)
- UBR1 (ubiquitin protein ligase E3 component n-recognin 1)
- SDHD (succinate dehydrogenase complex subunit D)
- CASR (calcium sensing receptor)
- CHD7 (chromodomain helicase DNA binding protein 7)
- LIMK1 (LIM domain kinase 1)
- CDKN1B (cyclin dependent kinase inhibitor 1B)
- MEN1 (menin 1)
- GTF2I (general transcription factor IIi)
- CAMKMT (calmodulin-lysine N-methyltransferase)
- PPM1B (protein phosphatase, Mg2+/Mn2+ dependent 1B)
- TCIRG1 (T cell immune regulator 1, ATPase H+ transporting V0 subunit a3)
- COMT (catechol-O-methyltransferase)
- GNA11 (G protein subunit alpha 11)
- CDKN1C (cyclin dependent kinase inhibitor 1C)
- KIF1B (kinesin family member 1B)
- CDKN2B (cyclin dependent kinase inhibitor 2B)
- SNX10 (sorting nexin 10)
- ARVCF (ARVCF delta catenin family member)
- COL10A1 (collagen type X alpha 1 chain)
- PTH (parathyroid hormone)
- PREPL (prolyl endopeptidase like)
- CDKN1A (cyclin dependent kinase inhibitor 1A)
- CYP24A1 (cytochrome P450 family 24 subfamily A member 1)
- VDR (vitamin D receptor)
- ELN (elastin)
